# heat acclimation (GO:0010286)

Organism: Caenorhabditis elegans
Source: WormEnrichr library GO Biological Process AutoRIF Predicted zscore
Set type: genes predicted for the term from their co-expression with genes already linked to it

Genes (200):
tent-5, nurf-1, mig-38, pitp-1, F28C1.3, kcc-2, C26D10.6, hlh-30, Y54G2A.26, egl-19, pef-1, dyn-1, lst-6, F59E12.6, pac-1, Y57G11C.18, unc-103, unc-49, rpm-1, dkf-2, bam-2, cest-26, pek-1, camt-1, daf-5,
skn-1, par-1, K02A6.3, frm-7, unc-2, dip-2, tbc-17, rbc-1, dlk-1, pkc-1, tax-6, unk-1, spsb-1, dgk-5, M01H9.3, sipa-1, jph-1, unc-68, unc-80, scpl-1, gon-2, M01B12.4, ncr-1, ced-1, ser-3,
rgs-4, kin-1, ilcr-1, nep-26, frm-1, ida-1, unc-26, unc-13, nte-1, gbb-1, nca-2, smp-1, nhr-88, rabx-5, ckr-2, sma-10, unc-53, egl-4, T28B11.1, mdt-15, zfh-2, let-23, F32B5.6, mca-3, lec-2,
egl-10, lpin-1, gcy-28, R06C1.6, npr-14, atf-7, daf-4, pck-1, tom-1, egl-8, pkg-2, DH11.5, F26F12.3, Y71G10AR.4, nhr-1, hda-4, C34B4.2, crim-1, lfi-1, shl-1, zfp-1, acr-5, rpi-2, F21D12.3, plx-1,
C34F6.10, aex-3, fbxl-1, sma-9, hsp-16.41, pld-1, lin-59, spl-3, tub-2, akap-1, ist-1, dmsr-1, F46G10.2, Y39G10AR.11, nhr-5, alh-8, pod-2, tex-2, Y50D7A.8, emb-8, mef-2, nxf-1, phkg-1, spv-1, nhr-19,
bris-1, aakg-1, fnip-2, hpo-11, T12A7.2, B0546.3, pdfr-1, Y53F4B.12, unc-43, nrx-1, lact-4, tos-1, W06H8.6, azin-1, Y43F8C.3, nac-3, unc-16, mgl-3, mnk-1, F31F7.1, cyld-1, hipr-1, rhgf-3, nhl-2, F07C6.4,
nhr-173, mpz-1, kpc-1, pde-6, wdfy-3, gpcp-1, saeg-1, ZC443.3, R11F4.1, egl-2, klu-1, F48A9.1, Y54G2A.11, nep-11, nkb-1, let-756, pcf-11, tpa-1, rgs-6, miz-1, plc-1, F32B5.7, ckk-1, pde-4, T04C9.1,
ptp-3, acy-4, unc-73, rbf-1, tps-2, T13H5.1, W09D10.4, lin-14, Y17G7B.21, qui-1, Y56A3A.2, M02E1.1, mak-1, unc-70, mml-1, eat-6, pde-2, pdzd-8, klp-4, clip-1, tbc-14, mgl-2, ubc-8, tps-1, phkb-1
